ARHGAP4 (Homo sapiens): relations recorded in MSigDB transcription factor motif sets

ARHGAP4 has its expression controlled by ETS1; ETS2; ETV7; GABPA; GABPB1; GABPB2; GFI1; POU2F1.